# autosomal dominant distal hereditary motor neuronopathy

Organism: Caenorhabditis elegans
Source: Alliance of Genome Resources disease annotations
Evidence codes: IEA electronic annotation

A spinal muscular atrophy that is characterized by progressive distal motor weakness and muscular atrophy of the peripheral nervous system without sensory impairment, that is caused by anterior horn cell degeneration, and that has material basis in autosomal dominant inheritance.

Associated genes (1):
- nars-1 (Asparagine--tRNA ligase, cytoplasmic): implicated via orthology, IEA based on DED81 (Sce)

Further genes annotated to more specific terms (15):
- osm-9 (Ion transport domain-containing protein)
- gars-1 (Glycine--tRNA ligase)
- cho-1 (High-affinity choline transporter 1)
- hsp-12.1 (SHSP domain-containing protein)
- hsp-12.2 (Heat shock protein Hsp-12.2)
- wars-1 (Tryptophan--tRNA ligase, cytoplasmic)
- hsp-43 (SHSP domain-containing protein)
- hsp-17 (SHSP domain-containing protein)
- ocr-4 (Ion transport domain-containing protein)
- ZK1128.7 (SHSP domain-containing protein)
- seip-1 (Seipin)
- T19C3.4 (HVA22/TB2/DP1 family protein)
- dnc-1 (Dynactin subunit 1;Dynein associated protein domain-containing protein)
- spc-1 (Spectrin alpha chain)
- hsp-25 (SHSP domain-containing protein)

Identifier: DOID:0111198
Synonyms: autosomal dominant dHMN; autosomal dominant distal hereditary motor neuropathy; autosomal dominant distal spinal muscular atrophy
Parent terms: is a autosomal dominant disease; is a spinal muscular atrophy
Child terms with annotated genes: autosomal dominant distal hereditary motor neuronopathy 11 (1); autosomal dominant distal hereditary motor neuronopathy 13 (1); autosomal dominant distal hereditary motor neuronopathy 7 (1); autosomal dominant distal hereditary motor neuronopathy 14 (1); autosomal dominant distal hereditary motor neuronopathy 5 (1); autosomal dominant distal hereditary motor neuronopathy 12 (1); autosomal dominant distal hereditary motor neuronopathy 2 (6); autosomal dominant distal hereditary motor neuronopathy 3 (4); autosomal dominant distal hereditary motor neuronopathy 4 (1); autosomal dominant distal hereditary motor neuronopathy 9 (1); autosomal dominant distal hereditary motor neuronopathy 8 (2)
